Regulatory T(Treg) cell, Liver, Intrahepatic cholangiocarcinoma
Homo sapiens, CellMarker 2.0

Cell Ontology: CL:0000815
Papers: Prognostic impact of tumor microvessels in intrahepatic cholangiocarcinoma: association with tumor-infiltrating lymphocytes. Modern pathology : an official journal of the United States and Canadian Academy 2020 (PMID 33077921)
Tissue: Liver
Condition: Intrahepatic cholangiocarcinoma

Marker genes (1):
- FOXP3 (forkhead box P3): experiment (PMID 33077921)
